Organism: Homo sapiens
Source: DISEASES (Jensen lab), knowledge channel; confidence from 1 to 5

Genes annotated directly: confidence 4, UniProtKB-KW (8):
- ABCA1 (ATP binding cassette subfamily A member 1)
- APOA1 (apolipoprotein A1)
- APOB (apolipoprotein B)
- APOBR (apolipoprotein B receptor)
- CETP (cholesteryl ester transfer protein)
- LDLRAP1 (low density lipoprotein receptor adaptor protein 1)
- LPA (lipoprotein(a))
- RSAD2 (radical S-adenosyl methionine domain containing 2)

Term: atherosclerosis
An arteriosclerotic cardiovascular disease that is characterized by the build-up of fatty material and calcium deposition in the arterial wall resulting in partial or complete occlusion of the arterial lumen. Disease is located within the tunica intima of large and small arteries.
Identifier: DOID:1936
Synonyms: ALP; Atherogenesis; ATHEROGENIC LIPOPROTEIN PHENOTYPE; ATHS
Parent terms: is a arteriosclerotic cardiovascular disease
